Organism: Mus musculus
Source: TISSUES (Jensen lab), knowledge channel; confidence from 1 to 5
Aspect: BrendaTissueOBO

Genes annotated directly (1):
- Nbn (nibrin): confidence 4, UniProtKB-RC

Further genes annotated to more specific terms (212):
Smyd3, Cadm2, Cd320, Ikzf5, Alg8, Ciapin1, Lmbr1l, Ctdspl2, Kcnma1, Gapdh, Mindy2, Ssr2, Zfp2, Cert1, Scg5, Hectd3, Ctps2, Lhx3, Scg3, Krr1, Sgip1, Ezh1, Kmt5b, Plbd2, Rrp7a,
Tmem123, Rpap2, Rlim, Marcksl1, Ppp1r15b, Doc2b, Zdhhc20, Zfp697, Homer2, Gpbp1, Ubash3b, Psmb8, Chgb, Ncor1, Rrp8, Zic4, Arf2, Pigv, Gh, Csgalnact1, Pcmtd2, Mospd2, Tubgcp5, Ubxn10, Cga,
Adam15, Arl6ip5, Trhr, Ubap1, Snx5, Cdip1, Crhbp, Pgap4, Snupn, Lynx1, Olfm3, Pigm, Azi2, Smg9, Ep400, Ap1s2, Msmo1, Hrh1, Stom, Tkt, Ube2w, Irak2, Immp1l, Xpo7, Napa,
Nfam1, Ndn, Tmem125, Ints14, Atp5mg, Deaf1, P2rx2, Casp4, Tmem176a, Nr2f6, Leng9, Resp18, Serinc3, Pcsk2, Scai, Gpr22, Hus1, Slc66a2, Zfp706, Ttyh1, Rnf41, Taco1, Mbtps1, Reln, Rgs17,
Paqr4, Ccndbp1, Cpa4, Bean1, Pcsk1, Irf2bpl, Btbd17, Ablim2, Dipk1a, Chst15, Pld5, Ifi211, Cdc42se2, Nup50, Hdac8, Cd40, Lrrcc1, Ncaph2, Mif, Tmem68, Myh14, Tmx1, Ahcyl1, Mef2d, Ptdss2,
Atf7ip, Snap47, Vip, Hsd17b12, Pomc, Sugt1, Pdcd10, Orc3, Rgs16, Nsf, Arpc1b, Rrp1, Nefm, Steep1, Ptgr2, Necap1, Gmppb, Slc60a1, AU040320, Marchf1, Shld1, Uqcc1, Atic, Nhlrc3, Uvrag,
Igsf1, Cul5, Trim2, Nars2, Ap3m2, Sorbs2, Ndufv2, Polr3k, Grid2ip, Adora1, Nefl, Capns1, Vwa5a, Epdr1, Sybu, Aptx, Anp32a, Mapk6, Fshb, Glo1, Pitx2, Sltm, Unc13c, Gpr3, Pex26,
Bltp1, Dact1, Orai3, Bicd1, Tmem9, Srprb, Spsb1, Col8a1, Mmgt1, St18, Dcaf12l1, Acd, Larp6, Map9, Eif2d, Anks1b, Rpusd4, Zup1, Zic2, Ermn, Pomk, Selenom, Slc25a22, Nadk2, Rnf20,
Agpat5, Poglut2, Wdr48, Vps52, Abca5, Zic3, Mef2a, Rnf170, Crhr1, Pou1f1, Pitx1, Rufy3

Term: brain stem
The part of the brain composed of the mesencephalon, pons, and medulla oblongata and connecting the spinal cord with the forebrain and cerebrum.
Identifier: BTO:0000146
Parent terms: part of brain
Child terms with annotated genes: hindbrain (212)
